Set: Leukocyte adhesion deficiency type I ORPHA:99842
Species: Homo sapiens
Database: Enrichr library Orphanet Augmented 2021
Set type: genes associated with a disease
Resource: http://www.orphadata.org/

Genes (101):
- AIF1 (allograft inflammatory factor 1)
- ALOX5AP (arachidonate 5-lipoxygenase activating protein)
- AOAH (acyloxyacyl hydrolase)
- APBB1IP (amyloid beta precursor protein binding family B member 1 interacting protein)
- APOBR (apolipoprotein B receptor)
- ARHGAP25 (Rho GTPase activating protein 25)
- ARHGAP30 (Rho GTPase activating protein 30)
- ARHGAP9 (Rho GTPase activating protein 9)
- ARHGDIB (Rho GDP dissociation inhibitor beta)
- BIN2 (bridging integrator 2)
- C11orf21 (chromosome 11 open reading frame 21)
- C1orf162 (chromosome 1 open reading frame 162)
- CCR1 (C-C motif chemokine receptor 1)
- CCR2 (C-C motif chemokine receptor 2)
- CCR5 (C-C motif chemokine receptor 5)
- CD244 (CD244 molecule)
- CD300A (CD300a molecule)
- CD300LF (CD300 molecule like family member f)
- CD48 (CD48 molecule)
- CD52 (CD52 molecule)
- CD53 (CD53 molecule)
- CD84 (CD84 molecule)
- CD86 (CD86 molecule)
- CORO1A (coronin 1A)
- CSF2RB (colony stimulating factor 2 receptor subunit beta)
- CST7 (cystatin F)
- CTSS (cathepsin S)
- CYTH4 (cytohesin 4)
- CYTIP (cytohesin 1 interacting protein)
- DOCK2 (dedicator of cytokinesis 2)
- DOK2 (docking protein 2)
- DPEP2 (dipeptidase 2)
- EVI2B (ecotropic viral integration site 2B)
- FCER1G (Fc epsilon receptor Ig)
- FERMT3 (FERM domain containing kindlin 3)
- FGD2 (FYVE, RhoGEF and PH domain containing 2)
- FGR (FGR proto-oncogene, Src family tyrosine kinase)
- FYB1 (FYN binding protein 1)
- GIMAP5 (GTPase, IMAP family member 5)
- GIMAP6 (GTPase, IMAP family member 6)
- GMFG (glia maturation factor gamma)
- GPR132 (G protein-coupled receptor 132)
- GPR65 (G protein-coupled receptor 65)
- HCK (HCK proto-oncogene, Src family tyrosine kinase)
- HCLS1 (hematopoietic cell-specific Lyn substrate 1)
- HCST (hematopoietic cell signal transducer)
- IKZF1 (IKAROS family zinc finger 1)
- IL10RA (interleukin 10 receptor subunit alpha)
- IL2RG (interleukin 2 receptor subunit gamma)
- ITGAL (integrin subunit alpha L)
- ITGAM (integrin subunit alpha M)
- ITGAX (integrin subunit alpha X)
- ITGB2 (integrin subunit beta 2)
- JAML (junction adhesion molecule like)
- LAIR1 (leukocyte associated immunoglobulin like receptor 1)
- LAPTM5 (lysosomal protein transmembrane 5)
- LCP2 (lymphocyte cytosolic protein 2)
- LGALS9 (galectin 9)
- LILRB2 (leukocyte immunoglobulin like receptor B2)
- LSP1 (lymphocyte specific protein 1)
- LST1 (leukocyte specific transcript 1)
- LY86 (lymphocyte antigen 86)
- MNDA (myeloid cell nuclear differentiation antigen)
- MYO1F (myosin IF)
- MYO1G (myosin IG)
- NCF1 (neutrophil cytosolic factor 1)
- NCF1B (neutrophil cytosolic factor 1B (pseudogene))
- NCF1C (neutrophil cytosolic factor 1C (pseudogene))
- NCF2 (neutrophil cytosolic factor 2)
- NCF4 (neutrophil cytosolic factor 4)
- NCKAP1L (NCK associated protein 1 like)
- NKG7 (natural killer cell granule protein 7)
- PARVG (parvin gamma)
- PIK3R5 (phosphoinositide-3-kinase regulatory subunit 5)
- PIK3R6 (phosphoinositide-3-kinase regulatory subunit 6)
- PLCB2 (phospholipase C beta 2)
- PLEK (pleckstrin)
- PSTPIP1 (proline-serine-threonine phosphatase interacting protein 1)
- PTPRC (protein tyrosine phosphatase receptor type C)
- RASAL3 (RAS protein activator like 3)
- RNASE6 (ribonuclease A family member 6)
- S1PR4 (sphingosine-1-phosphate receptor 4)
- SAMSN1 (SAM domain, SH3 domain and nuclear localization signals 1)
- SASH3 (SAM and SH3 domain containing 3)
- SELL (selectin L)
- SELPLG (selectin P ligand)
- SIGLEC7 (sialic acid binding Ig like lectin 7)
- SIGLEC9 (sialic acid binding Ig like lectin 9)
- SLA (Src like adaptor)
- SNX20 (sorting nexin 20)
- SPI1 (Spi-1 proto-oncogene)
- TAGAP (T cell activation RhoGTPase activating protein)
- TASL (TLR adaptor interacting with endolysosomal SLC15A4)
- TBC1D10C (TBC1 domain family member 10C)
- TIPE2 (TNF alpha induced protein 8 like 2)
- TMC8 (transmembrane channel like 8)
- TRAF3IP3 (TRAF3 interacting protein 3)
- TYROBP (transmembrane immune signaling adaptor TYROBP)
- VAV1 (vav guanine nucleotide exchange factor 1)
- WAS (WASP actin nucleation promoting factor)
- WDFY4 (WDFY family member 4)
